Organism: Xenopus laevis
Source: Xenbase phenotype annotations

Genes whose perturbation gives this phenotype (2):
- gpx3.L (glutathione peroxidase 3 L homeolog): morpholino injection PMID:33322741
- gpx3.S (glutathione peroxidase 3 S homeolog): morpholino injection PMID:33322741

Phenotype: abnormally increased number of oxygen accumulating cell
The presence of an increased number of oxygen accumulating cell.
Identifier: XPO:0131090
Synonyms: Extra oxygen accumulating cell
